# carbohydrate derivative biosynthetic process

Organism: Sus scrofa
Source: Gene Ontology annotations
Aspect: biological process
Further genes annotated only to more specific terms: 426
Evidence codes: IEA electronic annotation

The chemical reactions and pathways resulting in the formation of carbohydrate derivative.

Genes annotated directly: involved in, IEA (5):
GFPT1 GFPT2 ST6GALNAC1 ST6GALNAC2 UCKL1

Identifier: GO:1901137
Synonyms: carbohydrate derivative anabolism; carbohydrate derivative biosynthesis; carbohydrate derivative formation; carbohydrate derivative synthesis
Parent terms: is a biosynthetic process; is a carbohydrate derivative metabolic process
Child terms with annotated genes: aminoglycan biosynthetic process (23); dolichol-linked oligosaccharide biosynthetic process (18); glycoprotein biosynthetic process (226); nucleotide-sugar biosynthetic process (26); glycolipid biosynthetic process (59); glyceraldehyde-3-phosphate biosynthetic process (3); glycerol-3-phosphate biosynthetic process (4); amino sugar biosynthetic process (12); deoxyribose phosphate biosynthetic process (13); ribose phosphate biosynthetic process (110); Lewis x epitope biosynthetic process (1); glycosyl compound biosynthetic process (15)
